microRNA set: negative regulation of transcription by RNA polymerase II (GO:0000122)
Species: Mus musculus
Database: miEAA, GO Annotations indirect mature

microRNAs (565):
mmu-let-7a-5p, mmu-let-7b-5p, mmu-let-7c-5p, mmu-let-7d-5p, mmu-miR-100-5p, mmu-miR-101a-3p, mmu-miR-101b-3p, mmu-miR-101c, mmu-miR-103-3p, mmu-miR-105, mmu-miR-106a-5p, mmu-miR-106b-5p, mmu-miR-107-3p, mmu-miR-10a-5p, mmu-miR-10b-5p, mmu-miR-1187, mmu-miR-1191a, mmu-miR-1192, mmu-miR-1194, mmu-miR-1195, mmu-miR-1197-3p, mmu-miR-1198-3p, mmu-miR-1198-5p, mmu-miR-1199-5p, mmu-miR-122-5p,
mmu-miR-124-3p, mmu-miR-124-5p, mmu-miR-1251-5p, mmu-miR-1258-5p, mmu-miR-125a-3p, mmu-miR-125a-5p, mmu-miR-125b-1-3p, mmu-miR-125b-5p, mmu-miR-1264-3p, mmu-miR-126a-3p, mmu-miR-126a-5p, mmu-miR-127-3p, mmu-miR-128-3p, mmu-miR-129-1-3p, mmu-miR-129-2-3p, mmu-miR-129-5p, mmu-miR-1298-5p, mmu-miR-1306-3p, mmu-miR-1306-5p, mmu-miR-130a-3p, mmu-miR-130b-3p, mmu-miR-132-3p, mmu-miR-133a-3p, mmu-miR-133a-5p, mmu-miR-133b-3p,
mmu-miR-134-5p, mmu-miR-135a-5p, mmu-miR-136-5p, mmu-miR-137-3p, mmu-miR-138-5p, mmu-miR-139-5p, mmu-miR-140-3p, mmu-miR-140-5p, mmu-miR-141-3p, mmu-miR-142a-3p, mmu-miR-142a-5p, mmu-miR-143-3p, mmu-miR-143-5p, mmu-miR-144-3p, mmu-miR-145a-5p, mmu-miR-145b, mmu-miR-146a-3p, mmu-miR-146a-5p, mmu-miR-146b-5p, mmu-miR-148a-3p, mmu-miR-148b-3p, mmu-miR-149-5p, mmu-miR-150-5p, mmu-miR-151-5p, mmu-miR-152-3p,
mmu-miR-153-3p, mmu-miR-155-3p, mmu-miR-155-5p, mmu-miR-15a-5p, mmu-miR-15b-5p, mmu-miR-16-5p, mmu-miR-17-3p, mmu-miR-17-5p, mmu-miR-181a-5p, mmu-miR-181b-5p, mmu-miR-181c-5p, mmu-miR-181d-5p, mmu-miR-182-5p, mmu-miR-183-5p, mmu-miR-1839-3p, mmu-miR-1843a-3p, mmu-miR-1843b-5p, mmu-miR-185-5p, mmu-miR-186-5p, mmu-miR-188-3p, mmu-miR-188-5p, mmu-miR-1892, mmu-miR-1894-5p, mmu-miR-1896, mmu-miR-1897-5p,
mmu-miR-18a-5p, mmu-miR-1903, mmu-miR-1905, mmu-miR-1906, mmu-miR-190a-5p, mmu-miR-190b-5p, mmu-miR-191-5p, mmu-miR-1912-3p, mmu-miR-192-5p, mmu-miR-1927, mmu-miR-1928, mmu-miR-1929-5p, mmu-miR-1930-5p, mmu-miR-1931, mmu-miR-1933-3p, mmu-miR-1936, mmu-miR-1941-3p, mmu-miR-1941-5p, mmu-miR-1943-5p, mmu-miR-1946a, mmu-miR-1946b, mmu-miR-1947-5p, mmu-miR-1948-3p, mmu-miR-1949, mmu-miR-1950,
mmu-miR-1952, mmu-miR-1953, mmu-miR-1954, mmu-miR-1955-3p, mmu-miR-1955-5p, mmu-miR-1956, mmu-miR-1958, mmu-miR-195a-5p, mmu-miR-1960, mmu-miR-1962, mmu-miR-1964-5p, mmu-miR-1969, mmu-miR-196a-5p, mmu-miR-1970, mmu-miR-1971, mmu-miR-1981-5p, mmu-miR-1983, mmu-miR-199a-3p, mmu-miR-199a-5p, mmu-miR-19a-3p, mmu-miR-19b-3p, mmu-miR-1a-3p, mmu-miR-1b-3p, mmu-miR-1b-5p, mmu-miR-200a-3p,
mmu-miR-200b-3p, mmu-miR-200c-3p, mmu-miR-201-5p, mmu-miR-202-3p, mmu-miR-202-5p, mmu-miR-203-3p, mmu-miR-203-5p, mmu-miR-204-5p, mmu-miR-205-5p, mmu-miR-206-3p, mmu-miR-207, mmu-miR-208a-3p, mmu-miR-208a-5p, mmu-miR-208b-3p, mmu-miR-20a-5p, mmu-miR-20b-5p, mmu-miR-210-3p, mmu-miR-211-5p, mmu-miR-212-3p, mmu-miR-212-5p, mmu-miR-214-3p, mmu-miR-215-5p, mmu-miR-216a-5p, mmu-miR-216b-5p, mmu-miR-217-5p,
mmu-miR-218-5p, mmu-miR-219a-5p, mmu-miR-21a-5p, mmu-miR-22-3p, mmu-miR-221-3p, mmu-miR-222-3p, mmu-miR-223-3p, mmu-miR-23a-3p, mmu-miR-23b-3p, mmu-miR-23b-5p, mmu-miR-24-1-5p, mmu-miR-24-2-5p, mmu-miR-24-3p, mmu-miR-25-3p, mmu-miR-26a-5p, mmu-miR-26b-5p, mmu-miR-27a-3p, mmu-miR-27a-5p, mmu-miR-27b-3p, mmu-miR-2861, mmu-miR-28b, mmu-miR-28c, mmu-miR-290a-3p, mmu-miR-290a-5p, mmu-miR-291a-3p,
mmu-miR-291a-5p, mmu-miR-291b-3p, mmu-miR-291b-5p, mmu-miR-292a-3p, mmu-miR-292a-5p, mmu-miR-294-3p, mmu-miR-294-5p, mmu-miR-295-3p, mmu-miR-295-5p, mmu-miR-296-3p, mmu-miR-296-5p, mmu-miR-297a-5p, mmu-miR-297b-3p, mmu-miR-297b-5p, mmu-miR-297c-5p, mmu-miR-298-5p, mmu-miR-29a-3p, mmu-miR-29b-1-5p, mmu-miR-29b-2-5p, mmu-miR-29b-3p, mmu-miR-29c-3p, mmu-miR-300-3p, mmu-miR-301a-3p, mmu-miR-301b-3p, mmu-miR-302a-3p,
mmu-miR-302b-3p, mmu-miR-302d-3p, mmu-miR-3057-3p, mmu-miR-3057-5p, mmu-miR-3058-5p, mmu-miR-3059-5p, mmu-miR-3060-3p, mmu-miR-3061-3p, mmu-miR-3063-3p, mmu-miR-3064-3p, mmu-miR-3064-5p, mmu-miR-3065-5p, mmu-miR-3066-5p, mmu-miR-3067-5p, mmu-miR-3069-3p, mmu-miR-3071-5p, mmu-miR-3072-3p, mmu-miR-3073a-3p, mmu-miR-3074-1-3p, mmu-miR-3074-2-3p, mmu-miR-3074-5p, mmu-miR-3079-3p, mmu-miR-3080-3p, mmu-miR-3081-3p, mmu-miR-3082-3p,
mmu-miR-3082-5p, mmu-miR-3083-5p, mmu-miR-3084-3p, mmu-miR-3085-3p, mmu-miR-3086-3p, mmu-miR-3086-5p, mmu-miR-3087-3p, mmu-miR-3089-5p, mmu-miR-3090-3p, mmu-miR-3091-5p, mmu-miR-3093-3p, mmu-miR-3093-5p, mmu-miR-3095-3p, mmu-miR-3097-3p, mmu-miR-3098-3p, mmu-miR-3098-5p, mmu-miR-3099-3p, mmu-miR-30a-5p, mmu-miR-30b-5p, mmu-miR-30c-5p, mmu-miR-30d-5p, mmu-miR-30e-5p, mmu-miR-31-5p, mmu-miR-3100-3p, mmu-miR-3101-5p,
mmu-miR-3102-3p, mmu-miR-3102-5p, mmu-miR-3103-3p, mmu-miR-3108-5p, mmu-miR-3109-3p, mmu-miR-3110-5p, mmu-miR-32-5p, mmu-miR-320-3p, mmu-miR-323-3p, mmu-miR-323-5p, mmu-miR-324-3p, mmu-miR-324-5p, mmu-miR-326-3p, mmu-miR-327, mmu-miR-329-3p, mmu-miR-33-5p, mmu-miR-331-3p, mmu-miR-335-3p, mmu-miR-335-5p, mmu-miR-338-3p, mmu-miR-338-5p, mmu-miR-339-5p, mmu-miR-340-5p, mmu-miR-342-3p, mmu-miR-343,
mmu-miR-344-3p, mmu-miR-344b-3p, mmu-miR-344c-3p, mmu-miR-344d-3p, mmu-miR-344e-3p, mmu-miR-344f-3p, mmu-miR-344g-3p, mmu-miR-345-3p, mmu-miR-346-5p, mmu-miR-3470a, mmu-miR-3470b, mmu-miR-3471, mmu-miR-3472, mmu-miR-3473a, mmu-miR-3473c, mmu-miR-3473d, mmu-miR-3475-3p, mmu-miR-34a-3p, mmu-miR-34a-5p, mmu-miR-34b-3p, mmu-miR-34b-5p, mmu-miR-34c-5p, mmu-miR-350-3p, mmu-miR-351-5p, mmu-miR-3572-3p,
mmu-miR-361-5p, mmu-miR-3618-3p, mmu-miR-362-3p, mmu-miR-362-5p, mmu-miR-363-3p, mmu-miR-363-5p, mmu-miR-367-3p, mmu-miR-369-3p, mmu-miR-369-5p, mmu-miR-370-3p, mmu-miR-374b-5p, mmu-miR-374c-5p, mmu-miR-375-3p, mmu-miR-376a-3p, mmu-miR-376c-3p, mmu-miR-377-3p, mmu-miR-378a-3p, mmu-miR-378b, mmu-miR-380-3p, mmu-miR-381-3p, mmu-miR-382-5p, mmu-miR-384-3p, mmu-miR-384-5p, mmu-miR-3961, mmu-miR-3963,
mmu-miR-3967, mmu-miR-3968, mmu-miR-3970, mmu-miR-3971, mmu-miR-409-3p, mmu-miR-410-3p, mmu-miR-412-3p, mmu-miR-421-3p, mmu-miR-425-5p, mmu-miR-429-3p, mmu-miR-431-5p, mmu-miR-434-3p, mmu-miR-448-3p, mmu-miR-448-5p, mmu-miR-449a-5p, mmu-miR-450b-5p, mmu-miR-451a, mmu-miR-452-3p, mmu-miR-452-5p, mmu-miR-453, mmu-miR-455-3p, mmu-miR-455-5p, mmu-miR-465a-3p, mmu-miR-465a-5p, mmu-miR-465b-3p,
mmu-miR-465b-5p, mmu-miR-465c-3p, mmu-miR-465c-5p, mmu-miR-466a-3p, mmu-miR-466a-5p, mmu-miR-466b-3p, mmu-miR-466c-3p, mmu-miR-466d-3p, mmu-miR-466d-5p, mmu-miR-466e-3p, mmu-miR-466e-5p, mmu-miR-466f, mmu-miR-466f-3p, mmu-miR-466f-5p, mmu-miR-466g, mmu-miR-466h-5p, mmu-miR-466i-3p, mmu-miR-466i-5p, mmu-miR-466j, mmu-miR-466k, mmu-miR-466l-3p, mmu-miR-466l-5p, mmu-miR-466m-3p, mmu-miR-466m-5p, mmu-miR-466n-3p,
mmu-miR-466n-5p, mmu-miR-466o-3p, mmu-miR-466p-3p, mmu-miR-466p-5p, mmu-miR-466q, mmu-miR-467a-5p, mmu-miR-467b-5p, mmu-miR-467e-5p, mmu-miR-467f, mmu-miR-467g, mmu-miR-467h, mmu-miR-468-3p, mmu-miR-470-5p, mmu-miR-483-5p, mmu-miR-484, mmu-miR-485-5p, mmu-miR-487b-3p, mmu-miR-490-3p, mmu-miR-491-5p, mmu-miR-493-3p, mmu-miR-494-3p, mmu-miR-495-3p, mmu-miR-496a-3p, mmu-miR-497a-5p, mmu-miR-497b,
mmu-miR-499-5p, mmu-miR-500-3p, mmu-miR-501-3p, mmu-miR-501-5p, mmu-miR-503-5p, mmu-miR-5046, mmu-miR-509-5p, mmu-miR-5098, mmu-miR-5101, mmu-miR-5106, mmu-miR-511-3p, mmu-miR-511-5p, mmu-miR-5110, mmu-miR-5112, mmu-miR-5113, mmu-miR-5114, mmu-miR-5116, mmu-miR-5119, mmu-miR-5120, mmu-miR-5121, mmu-miR-5123, mmu-miR-5124a, mmu-miR-5125, mmu-miR-5126, mmu-miR-5127,
mmu-miR-5129-5p, mmu-miR-5130, mmu-miR-5133, mmu-miR-5135, mmu-miR-532-5p, mmu-miR-539-3p, mmu-miR-539-5p, mmu-miR-540-3p, mmu-miR-541-5p, mmu-miR-542-3p, mmu-miR-543-3p, mmu-miR-544-3p, mmu-miR-546, mmu-miR-547-3p, mmu-miR-5626-3p, mmu-miR-568, mmu-miR-574-5p, mmu-miR-582-3p, mmu-miR-582-5p, mmu-miR-590-3p, mmu-miR-592-5p, mmu-miR-599, mmu-miR-615-5p, mmu-miR-653-5p, mmu-miR-654-3p,
mmu-miR-654-5p, mmu-miR-664-3p, mmu-miR-665-3p, mmu-miR-666-5p, mmu-miR-667-3p, mmu-miR-668-3p, mmu-miR-669a-3-3p, mmu-miR-669a-3p, mmu-miR-669b-5p, mmu-miR-669c-3p, mmu-miR-669d-5p, mmu-miR-669e-5p, mmu-miR-669f-3p, mmu-miR-669h-3p, mmu-miR-669i, mmu-miR-669j, mmu-miR-669k-3p, mmu-miR-669m-3p, mmu-miR-669m-5p, mmu-miR-669n, mmu-miR-669o-3p, mmu-miR-672-3p, mmu-miR-672-5p, mmu-miR-673-5p, mmu-miR-674-5p,
mmu-miR-675-3p, mmu-miR-677-5p, mmu-miR-679-5p, mmu-miR-680, mmu-miR-683, mmu-miR-684, mmu-miR-686, mmu-miR-687, mmu-miR-690, mmu-miR-691, mmu-miR-692, mmu-miR-694, mmu-miR-695, mmu-miR-696, mmu-miR-698-3p, mmu-miR-6998-3p, mmu-miR-7013-3p, mmu-miR-7018-5p, mmu-miR-7025-5p, mmu-miR-703, mmu-miR-705, mmu-miR-706, mmu-miR-709, mmu-miR-712-5p, mmu-miR-717,
mmu-miR-7220-5p, mmu-miR-741-3p, mmu-miR-742-3p, mmu-miR-743a-3p, mmu-miR-743b-3p, mmu-miR-743b-5p, mmu-miR-7578, mmu-miR-758-3p, mmu-miR-759, mmu-miR-760-3p, mmu-miR-760-5p, mmu-miR-761, mmu-miR-764-5p, mmu-miR-7a-5p, mmu-miR-7b-5p, mmu-miR-802-5p, mmu-miR-804, mmu-miR-871-5p, mmu-miR-873a-5p, mmu-miR-874-3p, mmu-miR-875-3p, mmu-miR-875-5p, mmu-miR-876-3p, mmu-miR-876-5p, mmu-miR-877-3p,
mmu-miR-879-5p, mmu-miR-880-3p, mmu-miR-881-3p, mmu-miR-882, mmu-miR-883a-3p, mmu-miR-883a-5p, mmu-miR-883b-3p, mmu-miR-883b-5p, mmu-miR-9-5p, mmu-miR-92a-3p, mmu-miR-92b-3p, mmu-miR-93-5p, mmu-miR-96-5p, mmu-miR-99a-5p, mmu-miR-99b-5p
